Set: Ceroid storage disease
Species: Homo sapiens
Database: Enrichr library Rare Diseases AutoRIF ARCHS4 Predictions
Set type: genes associated with a disease
Resource: https://amp.pharm.mssm.edu/geneshot/

Genes (200):
ABCD1, ABHD12, ACP2, ACP5, ADA2, ADAP2, AMDHD2, AMPD3, ANXA11, AP1B1, AP5B1, AP5Z1, APOBR, ARAP1, ARHGAP31, ARHGEF11, ARHGEF2, ARL8A, ASAH1, ATP6V1B2, BCL3, C1QA, C1QC, C3AR1, C5AR1,
CAPG, CAPZB, CCR1, CCR5, CCRL2, CD14, CD163, CD4, CD68, CD84, CEBPB, CHMP4B, CHST11, CLCN7, CMKLR1, CREG1, CSF1R, CTSA, CTSB, CTSD, CTSH, CTSL, CTSS, CTSZ, CXCL16,
CYBA, CYBB, CYP27A1, DPP7, EFHD2, EHBP1L1, EHD1, EMILIN2, ENG, FAM20C, FCER1G, FCGRT, FERMT3, FOLR2, FPR3, FTH1, FTL, FUCA1, FURIN, GAA, GAK, GM2A, GNAI2, GNS, GPNMB,
GPR84, GPX1, GRAMD4, GRINA, GRN, HCK, HEXB, HK3, HLA-A, HMOX1, ICAM1, IFI30, IFNGR2, IRF5, ITGAM, ITGAX, KCNK13, KIAA0930, LAMP1, LAPTM5, LGALS9, LGMN, LHFPL2, LILRB2, LILRB4,
LILRB5, MAN2B1, MAPKAPK2, METRNL, MGAT1, MMP19, MMP9, MOB3C, MS4A4A, MS4A7, MVP, MYO9B, NAGLU, NCF2, NCKAP1L, NINJ1, NPC2, NPL, NR1H3, NUCB1, OGFR, OSCAR, PFKFB3, PI4K2A, PIK3AP1,
PIK3R5, PILRA, PKD2L1, PLA2G7, PLAUR, PLD3, PLEKHM2, PLEKHO2, PLXND1, PNPLA6, PPM1M, PRKCD, PSAP, RAB20, RAB35, RAB5C, RAB7B, RAPGEF1, RASSF4, RELB, RNASE1, RNH1, RP11-295K3.1, RPS6KA1, RXRA,
SBNO2, SCPEP1, SDF4, SIGLEC1, SIGLEC9, SIRPA, SLAMF8, SLC15A3, SLC36A1, SLC37A2, SLC43A2, SLC49A3, SLC8B1, SLCO2B1, SPHK1, SPI1, SQOR, SQSTM1, SRC, STAB1, STK40, STXBP2, TBC1D2, TBXAS1, TCIRG1,
TGFB1, TGOLN2, THEMIS2, TICAM1, TLR2, TMBIM1, TMEM127, TMEM51, TNFRSF14, TNFRSF1B, TNFSF13, TNIP1, TOM1, TPCN1, TPP1, TREM2, TRPM2, TYMP, TYROBP, UNC93B1, USF2, VAC14, VASP, VSIG4, WDR81
